regulation of stem cell proliferation
Xenopus tropicalis, Gene Ontology annotations

Any process that modulates the frequency, rate or extent of stem cell proliferation. A stem cell is a cell that retains the ability to divide and proliferate throughout life to provide progenitor cells that can differentiate into specialized cells.

Identifier: GO:0072091
Parent terms: is a regulation of cell population proliferation
Regulates: regulates stem cell proliferation
Child terms with annotated genes: regulation of hematopoietic stem cell proliferation (1); positive regulation of stem cell proliferation (1)
Aspect: biological process
Evidence codes: IBA biological aspect of ancestor; IEA electronic annotation

Genes annotated directly (2):
- ago3 (argonaute 3, RISC catalytic component): acts upstream of or within, IEA
- yap1 (Yes associated protein 1): involved in, IBA

Further genes annotated to more specific terms (1):
kat7
